Organism: Mus musculus
Source: TFLink, small- and large-scale evidence (part 1 of 2)

Targets (6765):
1700001O22Rik 1700003F12Rik 1810024B03Rik 1810062G17Rik 2200002J24Rik 2310009B15Rik 2310022A10Rik 2310057M21Rik 2410002F23Rik 3110001I22Rik 3110070M22Rik 4921513I03Rik 4930408O17Rik 4930455H04Rik 4930480E11Rik 4930519G04Rik 4930519P11Rik 4930524J08Rik 4930558K02Rik 4933406P04Rik 4933415A04Rik 4933427D14Rik 4933430I17Rik 5730596B20Rik 6030498E09Rik
6430548M08Rik 6430550D23Rik 9130008F23Rik 9130213A22Rik 9130230L23Rik A330017A19Rik A730061H03Rik A930002H24Rik A930004D18Rik A930033H14Rik AA474408 Aacs Aadacl4fm2 Aagab Aamdc Aamp Aars2 Aasdh Aatk Abca17 Abca2 Abca3 Abca7 Abca8b Abcb1b
Abcb6 Abcb8 Abcb9 Abcc1 Abcc4 Abcc5 Abcd1 Abcd2 Abcd3 Abcd4 Abcf3 Abcg2 Abhd12 Abhd13 Abhd14a Abhd14b Abhd17a Abhd17b Abhd17c Abhd18 Abhd2 Abhd4 Abhd5 Abhd8 Abi1
Abi2 Abi3bp Abitram Abl1 Abl2 Ablim1 Ablim2 Ablim3 Abracl Abt1 Abtb1 Abtb2 Abtb3 Acaa1a Acaa2 Acaca Acacb Acad10 Acad11 Acad8 Acadm Acads Acadsb Acap2 Acap3
Acat1 Acat3 Acbd3 Acbd4 Acbd5 Acbd6 Acer3 Ache Acin1 Ackr3 Acly Aco2 Acot6 Acot7 Acot8 Acot9 Acox1 Acox3 Acp2 Acp6 Acsf2 Acsf3 Acsl1 Acsl6 Acss2
Acta1 Actb Actg1 Actl6a Actl6b Actn1 Actn3 Actn4 Actr1a Actr2 Actr3 Actr6 Acvr1b Acvr2b Acy1 Acyp1 Ada Adam17 Adam33 Adamts1 Adamts10 Adamts17 Adamts7 Adamtsl2 Adamtsl3
Adamtsl5 Adap1 Adar Adck2 Adck5 Adcy3 Adcy6 Adcy7 Adcy9 Add1 Add3 Adgra2 Adgra3 Adgre5 Adgrl1 Adgrl2 Adgrv1 Adh5 Adh7 Adi1 Adipor1 Adk Adnp2 Ado Adora2a
Adora2b Adpgk Adprh Adprm Adprs Adra1d Adrb2 Adsl Adss2 Aebp2 Aen Afap1l2 Afdn Aff1 Aff4 Afg1l Afg3l1 Afg3l2 Afmid Agap1 Agap3 Agbl3 Agfg2 Aggf1 Agk
Agl Ago1 Ago2 Ago3 Agpat4 Agps Agrn Agtpbp1 Ahctf1 Ahcyl1 Ahdc1 Ahi1 Ahnak Ahsa1 Ahsa2 Aif1l Aifm2 Aimp1 Airim Ajuba Ak1 Ak3 Ak4 Ak5 Ak7
Ak8 Ak9 Akain1 Akap11 Akap12 Akap13 Akap17b Akap7 Akip1 Aknad1 Akr1b8 Akt2 Akt3 Aktip Alad Alcam Aldh16a1 Aldh18a1 Aldh2 Aldh3a2 Aldh3b1 Aldh4a1 Aldh6a1 Aldh7a1 Aldh9a1
Aldoa Alg11 Alg12 Alg14 Alg3 Alg5 Alg9 Alkbh2 Alkbh4 Alkbh6 Alkbh7 Alpk1 Alx1 Alx4 Alyref Alyref2 Ambra1 Amdhd1 Amdhd2 Amer1 Amfr Amigo3 Ammecr1l Amot Amotl1
Amotl2 Ampd2 Amz1 Amz2 Anapc11 Anapc13 Anapc2 Anapc4 Anapc5 Anapc7 Ang Angel1 Angptl2 Ank2 Ankhd1 Ankib1 Ankle1 Ankle2 Ankmy1 Ankra2 Ankrd1 Ankrd10 Ankrd12 Ankrd13b Ankrd13d
Ankrd16 Ankrd17 Ankrd24 Ankrd27 Ankrd28 Ankrd29 Ankrd35 Ankrd37 Ankrd39 Ankrd40 Ankrd42 Ankrd46 Ankrd50 Ankrd52 Ankrd6 Ankrd9 Anks3 Ankzf1 Ano1 Ano10 Ano6 Ano8 Anp32a Anp32b Antkmt
Antxr2 Anxa1 Anxa11 Anxa2 Anxa4 Anxa5 Anxa6 Anxa7 Aoc3 Aox1 Aox3 Ap1ar Ap1b1 Ap1g1 Ap1g2 Ap1m1 Ap1s1 Ap1s2 Ap2a1 Ap2b1 Ap2m1 Ap3m1 Ap3m2 Ap3s1 Ap3s2
Ap4m1 Ap5b1 Apba1 Apbb1 Apbb2 Apbb3 Apc Apcdd1 Apeh Aph1a Aph1c Aplf Aplnr Apobr Apod Apoo Apool App Appbp2 Appl1 Appl2 Aprt Aqp3 Aqp9 Arap1
Arcn1 Areg Arf1 Arf2 Arf4 Arfgap3 Arfgef1 Arfgef2 Arfgef3 Arfip2 Arhgap1 Arhgap10 Arhgap12 Arhgap17 Arhgap18 Arhgap22 Arhgap23 Arhgap26 Arhgap28 Arhgap29 Arhgap31 Arhgap33 Arhgap39 Arhgap4 Arhgdia
Arhgdib Arhgef1 Arhgef10 Arhgef10l Arhgef17 Arhgef18 Arhgef19 Arhgef2 Arhgef26 Arhgef28 Arhgef39 Arhgef40 Arhgef7 Arid1a Arid1b Arid3a Arid3b Arid4b Arid5a Arih1 Ark2n Arl14ep Arl2 Arl2bp Arl4a
Arl4c Arl5b Arl6ip1 Arl6ip5 Arl6ip6 Arl8a Arl8b Armc10 Armc2 Armc6 Armc7 Armcx1 Armcx2 Armcx5 Armh1 Armh3 Arnt Arpc2 Arpc3 Arpc4 Arpc5 Arpc5l Arpin Arpp19 Arrdc1
Arrdc2 Arrdc3 Arrdc4 Arsg Arsk Arv1 Asap1 Asap2 Asb1 Asb13 Asb15 Asb6 Asb7 Ascc2 Ascc3 Asf1a Asf1b Ash1l Ash2l Asic5 Asl Asns Asnsd1 Asph Asphd1
Aspscr1 Ass1 Aste1 Asxl1 Asxl2 Atad1 Atad2 Atad2b Atad3a Atad5 Ate1 Atf2 Atf5 Atf6 Atf7 Atg101 Atg12 Atg16l1 Atg16l2 Atg2b Atg4d Atg5 Atg7 Atg9a Atg9b
Atic Atl1 Atl2 Atl3 Atmin Atn1 Atosa Atosb Atox1 Atp10a Atp10d Atp11b Atp11c Atp13a2 Atp13a3 Atp1a1 Atp1b2 Atp1b3 Atp23 Atp2b4 Atp2c1 Atp5f1a Atp5f1b Atp5f1c Atp5f1d
Atp5f1e Atp5if1 Atp5mc2 Atp5mc3 Atp5mf Atp5mg Atp5mk Atp5pb Atp5pd Atp6ap1 Atp6ap2 Atp6v0a1 Atp6v0a2 Atp6v0b Atp6v0d1 Atp6v0e Atp6v1a Atp6v1b2 Atp6v1c1 Atp6v1d Atp6v1f Atp7b Atp8b2 Atp8b5 Atp9b
Atr Atraid Atrn Atrnl1 Atxn1l Atxn2l Atxn3 Atxn7l1 Atxn7l3 AU040320 Auh Aunip Aup1 Avl9 Avpi1 AW551984 AW554918 Axdnd1 Axin1 Axin2 Axl Azi2 Azin1 B230217C12Rik B230307C23Rik
B2m B3galnt2 B3glct B3gnt7 B4galt1 B4galt2 B4galt3 B4galt5 B4galt6 B4galt7 B930094E09Rik Baalc Babam1 Bace1 Bace2 Bach1 Bach2 Bad Bag1 Bag3 Bag4 Bahd1 Baiap2 Baiap2l1 Baiap2l2
Bambi Banf1 Banp Bap1 Bard1 Basp1 Batf2 Bax Baz1b Baz2b Bbc3 Bbip1 Bbs9 BC030500 BC048507 BC049762 Bcap31 Bcar3 Bcas3 Bcat2 Bckdha Bcl10 Bcl11a Bcl2 Bcl2l1
Bcl2l11 Bcl2l12 Bcl2l2 Bcl3 Bcl7c Bcl9 Bcl9l Bclaf1 Bclaf3 Bcor Bcorl1 Bcr Bcs1l Bean1 Becn1 Bend4 Bend5 Bend6 Bet1 Bet1l Bfar Bhlhb9 Bhlhe40 Bicdl2 Bin1
Birc2 Birc3 Birc5 Birc6 Blcap Blmh Blnk Bloc1s4 Bloc1s5 Bloc1s6 Bmal1 Bmf Bmi1 Bmp3 Bnc2 Bnip2 Bnip3 Bod1l Bok Bola1 Bola3 Bop1 Borcs8 Bphl Bptf
Brap Brat1 Brca1 Brca2 Brcc3 Brd1 Brd10 Brd3 Brd8 Brd9 Bri3 Brip1 Brme1 Brox Brpf1 Bsg Bst2 Btbd1 Btbd10 Btbd19 Btbd2 Btbd6 Btbd8 Btc Btf3l4
Bub1b Bub3 Bud13 Bud31 C130032M10Rik C1d C1galt1 C1galt1c1 C1ql1 C1ql4 C1qtnf1 C1qtnf12 C2cd2l C2cd3 C2cd5 C3ar1 C730034F03Rik Ca13 Cab39 Cabin1 Cabp1 Cabyr Cacfd1 Cachd1 Cacna1a
Cacna1b Cacna1c Cacna1d Cacnb1 Cacnb3 Cad Cadm1 Cage1 Calcoco1 Calcrl Cald1 Calhm5 Calm1 Calm2 Calm3 Calml4 Calr Calu Camk2b Camk2d Camkk2 Camkmt Camsap1 Camsap2 Camta1
Cand2 Cant1 Cap1 Capn10 Capn2 Capn7 Capns1 Caprin1 Capza1 Capza2 Capzb Card19 Carm1 Carmil1 Cartpt Casc3 Caskin1 Caskin2 Casp3 Casp8ap2 Casp9 Cast Castor1 Cat Catsperd
Catsperg1 Cav1 Cav2 Cavin1 Cavin2 Cavin3 Cavin4 Cbarp Cbfa2t2 Cbfa2t3 Cbfb Cbl Cblb Cbll1 Cbr1 Cbr2 Cbx1 Cbx4 Cbx5 Cbx8 Cc2d1a Cc2d1b Cc2d2a Ccar2 Ccbe1
Ccdc107 Ccdc110 Ccdc112 Ccdc116 Ccdc12 Ccdc120 Ccdc134 Ccdc136 Ccdc14 Ccdc146 Ccdc15 Ccdc157 Ccdc163 Ccdc17 Ccdc171 Ccdc179 Ccdc181 Ccdc184 Ccdc186 Ccdc191 Ccdc25 Ccdc28a Ccdc38 Ccdc47 Ccdc50
Ccdc51 Ccdc57 Ccdc59 Ccdc6 Ccdc61 Ccdc71l Ccdc73 Ccdc74a Ccdc77 Ccdc80 Ccdc82 Ccdc83 Ccdc85c Ccdc88a Ccdc9 Ccdc92 Ccdc9b Ccl2 Ccl25 Ccl27a Ccl9 Ccm2 Ccn2 Ccn3 Ccn4
Ccn5 Ccnb1 Ccnb3 Ccnc Ccnd3 Ccndbp1 Ccne1 Ccne2 Ccnf Ccng1 Ccng2 Ccnh Ccnk Ccnl1 Ccnl2 Ccno Ccnq Ccnt2 Ccnyl1 Ccpg1 Ccr10 Ccsap Ccser2 Cct2 Cct4
Cct6b Cct7 Cct8 Ccz1 Cd151 Cd164 Cd200l1 Cd248 Cd274 Cd276 Cd2ap Cd2bp2 Cd300lb Cd34 Cd40lg Cd44 Cd46 Cd59a Cd63 Cd68 Cd82 Cd99l2 Cdan1 Cdc16 Cdc20
Cdc25a Cdc25b Cdc26 Cdc27 Cdc34 Cdc37l1 Cdc42 Cdc42bpb Cdc42bpg Cdc42ep1 Cdc42ep2 Cdc42se1 Cdc42se2 Cdc6 Cdca2 Cdca4 Cdca5 Cdca7 Cdca7l Cdca8 Cdh11 Cdh2 Cdh24 Cdk1 Cdk11b
Cdk13 Cdk14 Cdk16 Cdk17 Cdk19 Cdk2 Cdk2ap1 Cdk4 Cdk5 Cdk5r1 Cdk5r2 Cdk5rap1 Cdk5rap2 Cdk7 Cdk8 Cdk9 Cdkl1 Cdkl2 Cdkl3 Cdkl5 Cdkn1a Cdkn1b Cdkn2a Cdkn2aip Cdkn2b
Cdkn2d Cdkn3 Cdon Cdpf1 Cdr2 Cds2 Cdt1 Cdv3 Cdyl Cebpb Cebpd Cebpg Cebpz Cebpzos Celf1 Celf2 Celf5 Cenatac Cenpc1 Cenpf Cenph Cenpl Cenpp Cenps Cenpt
Cenpu Cenpw Cep104 Cep112 Cep120 Cep126 Cep131 Cep152 Cep162 Cep192 Cep20 Cep250 Cep350 Cep44 Cep57 Cep57l1 Cep63 Cep68 Cep76 Cep78 Cep83 Cep85l Cep95 Cept1 Cercam
Cers2 Cers4 Cers5 Cers6 Cert1 Cfap184 Cfap20 Cfap206 Cfap263 Cfap298 Cfap299 Cfap410 Cfap53 Cfap57 Cfap58 Cfap61 Cfap69 Cfap97 Cfap97d1 Cfl1 Cflar Cggbp1 Cgnl1 Cgref1 Cgrrf1
Chac2 Champ1 Chchd2 Chchd4 Chchd6 Chchd7 Chd2 Chd3 Chd6 Chd7 Chek1 Cherp Chic2 Chid1 Chkb Chmp2a Chmp3 Chmp4b Chmp5 Chmp6 Chordc1 Chp1 Chpf Chst11 Chst12
Chst14 Chsy1 Chtf18 Churc1 Ciao1 Ciao2a Ciao2b Ciao3 Ciart Cib1 Cic Cilk1 Cinp Cip2a Cipc Cirbp Cirsr Cisd2 Cisd3 Cit Cited2 Cited4 Ckap2 Ckap4 Ckap5
Ckm Cks2 Clasp1 Clasrp Clba1 Clca3a1 Clcc1 Clcn2 Clcn6 Clcn7 Cldn1 Cldn12 Cldn15 Cldn34c1 Cldn4 Cldnd1 Clec2g Clhc1 Clic4 Clip1 Clk4 Cln3 Cln5 Cln8 Clp1
Clpb Clpp Clptm1 Clpx Cltb Cltc Cluh Clybl Cmah Cmas Cmc1 Cmc4 Cmip Cmklr1 Cmpk1 Cmss1 Cmtm3 Cmtm4 Cmtm6 Cmtr1 Cnbp Cnep1r1 Cnih1 Cnih2 Cnih4
Cnksr1 Cnksr3 Cnn3 Cnnm2 Cnnm3 Cnnm4 Cnot1 Cnot10 Cnot11 Cnot12 Cnot2 Cnot6 Cnot7 Cnp Cnppd1 Cnpy4 Cnst Cntd1 Cntln Cntnap1 Cntrl Coa3 Coa4 Coa5 Coa6
Coasy Cobll1 Cog1 Cog2 Cog3 Cog8 Col12a1 Col14a1 Col16a1 Col26a1 Col2a1 Col4a5 Col4a6 Col5a1 Col5a3 Col6a2 Col7a1 Colec12 Colgalt1 Commd1 Commd2 Commd4 Commd5 Commd6 Comtd1
Cop1 Copa Copb1 Copb2 Copg2 Coprs Cops3 Cops4 Cops6 Cops7b Cops8 Copz2 Coq4 Coq5 Coro1c Coro2a Coro2b Coro6 Coro7 Cotl1 Cox10 Cox15 Cox17 Cox18 Cox19
Cox4i1 Cox5a Cox6a1 Cox6b1 Cox7a2 Cox8a Coxfa4l2 Cp Cpap Cpd Cpe Cpeb1 Cpeb2 Cpeb3 Cplane1 Cpm Cpne1 Cpne2 Cpne3 Cpne4 Cpne7 Cpped1 Cpsf1 Cpsf3 Cpsf4
Cpsf6 Cpsf7 Cpt2 Crabp1 Cradd Cramp1 Crat Crb3 Crbn Creb3 Creb3l1 Creb3l2 Creb5 Crebrf Crebzf Creld2 Crem Cript Crispld2 Crk Crlf1 Crlf2 Crlf3 Crls1 Crocc
Crtap Crtc1 Crtc2 Crtc3 Crybg2 Cryz Cryzl1 Cs Csad Csde1 Csf1 Csgalnact2 Csnk1a1 Csnk1d Csnk1g1 Csnk1g2 Csnk1g3 Csnk2a2 Cspg4 Cspg5 Csrp1 Csrp2 Cst3 Cstb Cstf3
Ct45a Ctbp1 Ctbp2 Ctbs Ctc1 Ctcf Ctdp1 Ctdsp1 Ctdsp2 Ctdspl2 Cth Ctnnal1 Ctnnb1 Ctnnbip1 Ctnnbl1 Ctnnd1 Ctps1 Ctps2 Ctr9 Ctsb Ctsd Cttn Ctu1 Ctu2 Ctxn1
Ctxn2 Cuedc2 Cul3 Cul4b Cul5 Cul7 Cux1 Cwc25 Cx3cl1 Cxcl1 Cxcr4 Cxxc1 Cxxc4 Cxxc5 Cyb561 Cyb561d1 Cyb561d2 Cyb5a Cyb5d1 Cyb5d2 Cyb5r1 Cybb Cybc1 Cyc1 Cycs
Cyfip1 Cyhr1 Cyp20a1 Cyp2f2 Cyp2j6 Cyp39a1 Cyp3a13 Cyp4f16 Cyp4v3 Cyrib Cystm1 Cyth1 Cyth2 Cyth3 Czib D2hgdh D5Ertd579e D630045J12Rik D930048N14Rik Daam1 Dab2 Dab2ip Dact2 Dact3 Dad1
Dagla Dap Dap3 Dars1 Dars2 Dazap1 Dazap2 Dbf4 Dbil5 Dbn1 Dbnl Dbp Dcaf1 Dcaf10 Dcaf11 Dcaf12 Dcaf13 Dcaf17 Dcaf5 Dcaf8 Dcakd Dcbld1 Dcbld2 Dck Dclk1
Dclk2 Dclre1a Dcn Dcp1b Dcp2 Dcph1 Dcst1 Dctn1 Dctn4 Dctn5 Dctn6 Dcun1d2 Dcun1d3 Dcun1d4 Dcun1d5 Dcxr Ddb1 Ddhd1 Ddhd2 Ddi2 Ddias Ddit4l Ddt Ddx17 Ddx18
Ddx19a Ddx20 Ddx21 Ddx24 Ddx27 Ddx41 Ddx42 Ddx50 Ddx51 Ddx54 Ddx55 Ddx56 Decr1 Decr2 Dedd Degs1 Dek Dele1 Dennd10 Dennd11 Dennd1a Dennd2b Dennd2c Dennd4a Dennd4b
Dennd4c Dennd6a Depdc1b Depdc5 Depdc7 Dera Des Desi1 Dexi Dffb Dgat1 Dgat2 Dgkq Dgkz Dhcr7 Dhdds Dhfr Dhps Dhrs11 Dhrs13 Dhrs7 Dhtkd1 Dhx15 Dhx30 Dhx32
Dhx35 Dhx36 Dhx38 Dhx40 Dhx8 Dhx9 Diablo Diaph1 Diaph2 Diaph3 Dido1 Dimt1 Dip2a Dip2b Dipk1a Dipk2a Diras2 Dis3l Dis3l2 Disp2 Dixdc1 Dkkl1 Dlc1 Dlec1 Dlg1
Dlg3 Dlgap4 Dlgap5 Dlk2 Dll1 Dlx1 Dlx6 Dmac1 Dmd Dmp1 Dmpk Dmtf1 Dmxl2 Dnaaf1 Dnah6 Dnah7c Dnai1 Dnai2 Dnai4 Dnaja1 Dnaja2 Dnaja3 Dnajb1 Dnajb12 Dnajb14
Dnajb2 Dnajb4 Dnajb5 Dnajb9 Dnajc1 Dnajc11 Dnajc13 Dnajc14 Dnajc17 Dnajc19 Dnajc2 Dnajc21 Dnajc22 Dnajc24 Dnajc28 Dnajc4 Dnajc5 Dnajc8 Dnajc9 Dnali1 Dnase1l1 Dnase2a Dnhd1 Dnlz Dnm1
Dnm2 Dnm3 Dnmt3a Dnpep Dnph1 Dock11 Dock6 Dock7 Dock8 Dock9 Dohh Dok4 Dolk Donson Dop1a Dop1b Dpagt1 Dpcd Dpf1 Dpf3 Dph1 Dph3 Dpm2 Dpm3 Dpp8
Dpp9 Dpt Dpy19l1 Dpy19l3 Dpy19l4 Dpy30 Dpysl2 Dr1 Dram1 Dram2 Drap1 Drc10 Drc3 Drc8 Drg2 Drosha Dscc1 Dsel Dst Dstn Dstyk Dtd1 Dtd2 Dtna Dtx3
Dtx4 Duoxa1 Dus1l Dusp1 Dusp10 Dusp12 Dusp14 Dusp16 Dusp18 Dusp19 Dusp22 Dusp28 Dusp3 Dusp5 Dusp8 Dut Dvl1 Dvl3 Dync1i1 Dync1i2 Dync1li2 Dync2h1 Dynlt1 Dynlt3 Dynlt4
Dyrk1b Dyrk2 Dysf Dzank1 Dzip1 Dzip1l Dzip3 E030030I06Rik E130208F15Rik E2f1 E2f2 E2f3 E2f5 E2f6 E2f7 E2f8 E4f1 Ebag9 Ebf2 Ebf3 Ebna1bp2 Ebp Ecd Ece1 Ece2
Ech1 Echdc2 Echdc3 Echs1 Eci1 Eci2 Ecm1 Eda Edc3 Edc4 Edem1 Edrf1 Eed Eef1a1 Eef1akmt4 Eef1b2 Eef1e1 Eef1g Eef2 Eef2k Eefsec Eeig1 Eeig2 Eepd1 Efcab11
Efcab14 Efcab7 Efemp1 Efemp2 Efhb Efhc1 Efhd2 Efna1 Efna2 Efna3 Efnb2 Efr3a Efr3b Egln1 Egr1 Egr2 Ehbp1 Ehbp1l1 Ehd1 Ehd2 Ehd4 Ehmt1 Ei24 Eid1 Eif1a
Eif1ad Eif2a Eif2ak1 Eif2ak2 Eif2ak3 Eif2b1 Eif2b2 Eif2b4 Eif2b5 Eif2d Eif2s1 Eif2s2 Eif3b Eif3e Eif3f Eif3h Eif3j1 Eif3m Eif4a1 Eif4a2 Eif4a3 Eif4b Eif4e Eif4e2 Eif4ebp1
Eif4ebp2 Eif4enif1 Eif4g1 Eif4g2 Eif5a2 Eif5b Eif6 Elac1 Elac2 Elavl1 Elf1 Elf2 Elf3 Elf4 Elk4 Ell2 Elmo2 Elmo3 Elmod3 Eloa Elob Eloc Elovl1 Elovl4 Elovl7
Elp1 Elp2 Elp3 Emc10 Emc7 Emc8 Emg1 Emilin1 Emilin2 Eml1 Eml3 Eml4 Eml5 Eml6 Emp1 Emp2 Emp3 Emsy Emx2 En1 Enho Enkur Eno2 Enoph1 Enpp1
Enpp3 Entpd1 Entr1 Eogt Ep300 Ep400 Epb41 Epb41l1 Epb41l2 Epb41l3 Epg5 Epha1 Epha2 Epha4 Epha7 Ephb1 Ephb4 Ephx1 Epn1 Epn2 Epn3 Epo Eprs1 Eps15 Eps8
Eral1 Erap1 Erbb2 Erbb3 Erbin Erc1 Ercc1 Ercc2 Ercc6l Ergic1 Ergic3 Eri1 Eri2 Eri3 Erlin1 Erlin2 Ero1b Erp29 Erp44 Esco1 Esco2 Esf1 Espl1 Espn Esr2
Esrra Esyt1 Esyt2 Etf1 Etfa Etfb Etfdh Etnk1 Ets1 Etv1 Etv3 Etv4 Etv5 Eva1b Eva1c Evi5 Evi5l Evl Ewsr1 Exd1 Exd2 Exoc2 Exoc6b Exoc7 Exog
Exosc1 Exosc3 Exosc5 Exosc8 Exosc9 Eya3 Eya4 Ezh2 Ezr F11r F2r F2rl1 F3 Faah Faap100 Faap20 Fads2 Fads3 Faf1 Faf2 Fah Fahd1 Fam107b Fam110c Fam111a
Fam114a1 Fam114a2 Fam120a Fam120b Fam120c Fam124a Fam133b Fam135a Fam13b Fam149b Fam161a Fam168a Fam169b Fam171a1 Fam171b Fam174c Fam185a Fam193a Fam199x Fam20a Fam20b Fam217b Fam219a Fam219b Fam220a
Fam221b Fam222a Fam222b Fam234a Fam241b Fam3c Fam50a Fam50b Fam53a Fam76a Fam89a Fam89b Fam8a1 Fam90a1b Fam91a1 Fam98c Fanca Fancc Fancm Fank1 Far1 Farp1 Farp2 Fars2 Fas
Fastk Fastkd5 Fat1 Fau Faxc Fbh1 Fbln1 Fbln5 Fbp2 Fbrsl1 Fbxl12 Fbxl13 Fbxl14 Fbxl16 Fbxl18 Fbxl19 Fbxl2 Fbxl21 Fbxl3 Fbxl6 Fbxl8 Fbxl9 Fbxo10 Fbxo11 Fbxo15
Fbxo17 Fbxo2 Fbxo21 Fbxo24 Fbxo25 Fbxo30 Fbxo31 Fbxo33 Fbxo34 Fbxo36 Fbxo38 Fbxo4 Fbxo42 Fbxo44 Fbxo45 Fbxo46 Fbxo47 Fbxo48 Fbxo5 Fbxo8 Fbxo9 Fbxw17 Fbxw2 Fbxw24 Fbxw7
Fbxw8 Fbxw9 Fchsd2 Fdft1 Fdps Fdx1 Fdx2 Fdxacb1 Fem1a Fem1b Fem1c Fer1l4 Fermt2 Ferry3 Fetub Fez2 Fgd3 Fgd4 Fgd6 Fgf18 Fgfr1 Fgfr2 Fgfr3 Fgfrl1 Fh1
Fhad1 Fhdc1 Fhip2a Fhl1 Fhl2 Fhl3 Fhod1 Fhod3 Fig4 Fignl1 Filip1l Fis1 Fitm2 Fiz1 Fkbp10 Fkbp1a Fkbp1b Fkbp2 Fkbp3 Fkbp4 Fkbp9 Fli1 Flii Flna Flnb
Flnc Flot2 Flt3l Flywch1 Fmn1 Fmnl2 Fmnl3 Fmo5 Fn1 Fnbp1 Fnbp4 Fndc3b Fnip2 Fnta Fntb Focad Fosb Fosl1 Fosl2 Foxa3 Foxc1 Foxc2 Foxd1 Foxd2 Foxf1
Foxf2 Foxk1 Foxl2 Foxm1 Foxn2 Foxn3 Foxo3 Foxo6 Foxp1 Foxp4 Foxq1 Foxred1 Foxred2 Fpgs Fpr2 Fpr3 Fra10ac1 Fras1 Frk Frmd4a Frmd6 Frmd8 Frs2 Frs3 Fryl
Fsd1 Fsd1l Fstl1 Fth1 Ftl1 Fto Ftsj1 Fubp1 Fubp3 Fuca1 Fus Fut10 Fut8 Fuz Fv1 Fxr1 Fxyd5 Fzd1 Fzd2 Fzd5 Fzd7 Fzd8 Fzd9 G3bp1 G3bp2
G6pc3 G6pdx Gaa Gab2 Gabarapl1 Gabpb1 Gabpb2 Gadd45g Gak Gale Galk1 Galm Galnt11 Galnt18 Galnt2 Galnt4 Galr2 Galr3 Galt Gamt Gan Ganab Ganc Gapdh Gapvd1
Garem2 Garin5a Garre1 Gars1 Gart Gas2 Gas2l1 Gata1 Gata3 Gata4 Gatad1 Gatad2a Gatad2b Gatb Gatc Gatd3a Gatm Gba1 Gba2 Gcat Gcc1 Gcc2 Gcdh Gch1 Gclc
Gclm Gcn1 Gcnt1 Gcnt2 Gcnt4 Gcsh Gde1 Gdf11 Gdf9 Gdi1 Gdi2 Gdnf Gdpgp1 Gemin2 Gemin4 Gemin6 Gemin7 Gemin8 Gen1 Get4 Gfer Gfm2 Gfod1 Gfod2 Gfpt2
Gfra1 Gfus Gga3 Ggact Ggct Ggcx Ggh Ggnbp1 Ggnbp2 Ggt7 Ggta1 Ghitm Ghr Gid8 Gigyf2 Gin1 Ginm1 Gins1 Gins2 Gins3 Gins4 Gipc1 Gipc2 Git1 Git2
Gkap1 Glb1l Glce Gle1 Glg1 Gli1 Glipr1 Glipr2 Glis1 Glis2 Glis3 Glmp Glod4 Glrx3 Gls2 Glt28d2 Glt8d1 Gltd3 Gltp Glyr1 Gm10382 Gm10549 Gm10644 Gm10762 Gm10778
Gm10797 Gm10845 Gm10941 Gm10974 Gm11042 Gm11110 Gm11175 Gm12258 Gm14137 Gm14305 Gm14322 Gm14325 Gm14326 Gm14403 Gm14410 Gm14418 Gm16253 Gm19965 Gm20390 Gm20441 Gm20521 Gm20661 Gm20708 Gm20715 Gm21981
Gm21985 Gm21992 Gm2237 Gm26620 Gm26920 Gm26938 Gm27021 Gm27029 Gm28036 Gm28047 Gm28051 Gm29394 Gm2a Gm3625 Gm37240 Gm42674 Gm42957 Gm43517 Gm43552 Gm43738 Gm49342 Gm49486 Gm5141 Gm527 Gm5444
Gm5447 Gm5464 Gm5468 Gm5475 Gm6658 Gm7008 Gm9922 Gm9936 Gm9949 Gm9955 Gm9958 Gmcl1 Gmds Gmeb2 Gmfb Gmfg Gmip Gmnn Gmpr Gmpr2 Gna12 Gna13 Gnai2 Gnai3 Gnas
Gnb1 Gnb2 Gnb4 Gne Gng12 Gng5 Gng7 Gng8 Gnl3 Gnl3l Gnpat Gnpda1 Gnpnat1 Gns Golm1 Golph3 Golt1b Gon7 Gopc Gorab Gorasp1 Gorasp2 Gosr1 Gosr2 Got1
Got2 Gpat3 Gpat4 Gpatch1 Gpatch2l Gpatch3 Gpatch4 Gpatch8 Gpbp1l1 Gpc1 Gpc4 Gpcpd1 Gpd1l Gpd2 Gpha2 Gphn Gphr Gpi1 Gpn1 Gpr107 Gpr108 Gpr137 Gpr137b Gpr137c Gpr146
Gpr149 Gpr155 Gpr156 Gpr15lg Gpr173 Gpr176 Gpr19 Gprasp1 Gprc5a Gprc5b Gprc5c Gps1 Gpsm1 Gpt2 Gpx1 Gpx8 Gramd1a Gramd4 Grb10 Grb2 Grhl1 Grina Grk2 Grk4 Grn
Grpel2 Grpr Grsf1 Gsdmd Gse1 Gsk3a Gskip Gsn Gspt1 Gss Gsta2 Gsta4 Gstm1 Gstm3 Gsto1 Gsto2 Gstt1 Gstt3 Gstz1 Gtf2a1 Gtf2a2 Gtf2b Gtf2e1 Gtf2f1 Gtf2f2
Gtf2h2 Gtf2h3 Gtf2h5 Gtf2i Gtf2ird1 Gtf3c3 Gtf3c5 Gtf3c6 Gtpbp2 Gtpbp3 Gtpbp4 Gtpbp8 Gtse1 Gtsf1 Gucd1 Gucy1a2 Gucy1b1 Guf1 Gxylt1 Gxylt2 Gypc Gys1 Gzf1 H13 H1f10
H2ac20 H2aj H2ax H2az1 H2az2 H2bc14 H2bc21 H2bc22 H2bc7 H2bl1 H3-3a H3c1 H3c2 H4c1 Hacd2 Hacd3 Hace1 Hacl1 Hadha Hadhb Hagh Hapln2 Hars1 Hars2 Has2
Haus1 Haus4 Haus7 Haus8 Hbb-bh1 Hbb-y Hbp1 Hccs Hcfc1 Hcfc2 Hck Hcn3 Hdac10 Hdac11 Hdac4 Hdac5 Hdac7 Hdgf Hdgfl2 Hdhd2 Hdhd3 Hdlbp Heatr1 Heatr3 Heatr5a
Heatr6 Hebp1 Hectd3 Hectd4 Hecw1 Hecw2 Heg1 Hells Helq Helz Helz2 Hemk1 Hepacam2 Herc1 Herc2 Herc3 Herc4 Herpud1 Hes1 Hes6 Hexa Hexb Hexd Hexim1 Hexim2
Hey2 Hgh1 Hgsnat Hhex Hibadh Hibch Hic1 Hic2 Hid1 Hif1an Higd2a Hinfp Hint1 Hint2 Hint3 Hip1 Hipk3 Hirip3 Hivep1 Hivep2 Hivep3 Hk1 Hlf Hltf Hlx
Hmces Hmcn2 Hmg20b Hmgb1 Hmgb3 Hmgcr Hmgcs1 Hmgn2 Hmgn3 Hmox2 Hnrnpa0 Hnrnpa1 Hnrnpa2b1 Hnrnpc Hnrnpd Hnrnpdl Hnrnpf Hnrnph3 Hnrnpk Hnrnpl Hnrnpll Hnrnpr Hnrnpu Hnrnpul2 Homer3
Homez Hook1 Hook2 Hook3 Hoxa1 Hoxa5 Hoxa7 Hoxb6 Hoxb9 Hoxc13 Hoxc6 Hp1bp3 Hpcal1 Hpdl Hpf1 Hprt1 Hps1 Hps3 Hps4 Hps6 Hras Hrct1 Hrh3 Hs1bp3 Hs3st3a1
Hs3st3b1 Hs3st6 Hs6st1 Hs6st2 Hsbp1 Hsd17b10 Hsd17b4 Hsd17b7 Hsdl2 Hsf1 Hsf4 Hsp90aa1 Hsp90ab1 Hsp90b1 Hspa12b Hspa13 Hspa2 Hspa4l Hspa5 Hspa8 Hspa9 Hspb2 Hspb8 Hspbap1 Hspd1
Hspe1 Hsph1 Htatsf1 Htra1 Htra2 Hus1 Hycc1 Hykk Hyls1 Hypk Iah1 Iars2 Iba57 Ibtk Ice1 Icmt Icosl Id2 Id3 Id4 Idh1 Idh3g Idi1 Idnk Ier2
Ier3ip1 Ier5 Ier5l Iffo2 Ifi27 Ifi30 Ifitm1 Ifitm2 Ifitm6 Ifnar1 Ifngr1 Ifrd1 Ifrd2 Ift122 Ift140 Ift20 Ift25 Ift27 Ift38 Ift43 Ift46 Ift54 Ift70b Ift88 Igf1r
Igf2bp1 Igf2bp2 Igfbp4 Igfbp6 Igfbp7 Ighmbp2 Igkv4-71 Igsf11 Igsf3 Igsf8 Igsf9 Igsf9b Ikbke Ikbkg Ikzf5 Il10rb Il11ra1 Il17rc Il17rd Il1r1 Il1rap Il1rl1 Il3 Il33 Il4i1
Il4ra Il6ra Il6st Il7 Ilf2 Ilf3 Ilk Ilkap Immp2l Immt Imp4 Impdh1 Impdh2 Inafm1 Inafm2 Incenp Inf2 Ing1 Ing2 Ing5 Inha Inhca Inka1 Ino80 Ino80b
Ino80e Inpp1 Inpp4a Inpp5a Inpp5b Inpp5e Inpp5f Inpp5k Inppl1 Ins2 Insig1 Insig2 Insl6 Insm1 Insr Insrr Ints1 Ints10 Ints14 Ints2 Ints4 Ints5 Ints6 Ints7 Ints8
Invs Ip6k2 Ipmk Ipo13 Ipo4 Ipo5 Ipo7 Ippk Iqank1 Iqce Iqcg Iqch Iqgap1 Iqgap3 Iqsec1 Irak1 Irak1bp1 Irak4 Ireb2 Irf1 Irf2 Irf2bpl Irf4 Irf5 Irf9
Irs2 Irx2 Irx3 Isca1 Isca2 Iscu Isg15 Ism2 Ist1 Isy1 Isyna1 Itfg1 Itga2 Itga3 Itga5 Itga6 Itga9 Itgb1 Itgb1bp1 Itgb3bp Itgb5 Itm2b Itpk1 Itpka Itpkb
Itpkc Itpr1 Itpr3 Itprid2 Itprip Itpripl1 Itpripl2 Itsn1 Itsn2 Iws1 Izumo1 Izumo4 Jade1 Jade3 Jag2 Jak1 Jak2 Jarid2 Jcad Jdp2 Jkamp Jmjd1c Jmjd4 Jmjd6 Josd1
Josd2 Jpt2 Junb Jup Kansl3 Kars1 Kat14 Kat6a Kat7 Kat8 Katna1 Katnal1 Katnbl1 Katnip Kbtbd2 Kbtbd4 Kbtbd7 Kcna4 Kcnab1 Kcnab2 Kcnb1 Kcnc4 Kcng3 Kcnh4 Kcnh6
Kcnip2 Kcnip3 Kcnj4 Kcnk2 Kcnmb4 Kcnn1 Kctd10 Kctd11 Kctd17 Kctd2 Kctd3 Kctd5 Kctd6 Kctd7 Kctd9 Kdelr1 Kdg4 Kdm1a Kdm1b Kdm2b Kdm3b Kdm4a Kdm4c Kdm5a Kdm5b
Kdm5c Kdm8 Keap1 Khdc4 Khdrbs1 Khk Kiaa0100 Kidins220 Kif13a Kif13b Kif14 Kif15 Kif16b Kif17 Kif18a Kif20a Kif20b Kif21a Kif26a Kif26b Kif2c Kif3b Kif5a Kif5c Kif7
Kif9 Kifc2 Kifc5b Kin Kirrel3 Kitl Klc1 Klc2 Klc3 Klc4 Klf10 Klf11 Klf13 Klf16 Klf2 Klf3 Klf4 Klf5 Klf7 Klf8 Klf9 Klhdc1 Klhdc10 Klhdc2 Klhdc8a
Klhl11 Klhl12 Klhl15 Klhl18 Klhl2 Klhl20 Klhl21 Klhl24 Klhl26 Klhl28 Klhl8 Klrg2 Kmt2a Kmt2b Kmt2e Kmt5a Kmt5b Kmt5c Knl1 Knstrn Kntc1 Kpnb1 Krabd3 Krcc1 Kri1
Krit1 Krr1 Krt19 Krt80 Krt86 Krtap1-5 Krtap4-16 Krtap4-25 Krtap9-20 Krtcap3 Ktn1 Kyat1 Kyat3 L1cam L3hypdh L3mbtl2 Lactb Lactb2 Lama3 Lamb1 Lamb2 Lamc1 Lamp1 Lamp2 Lamtor1
Lamtor2 Lamtor3 Lamtor5 Lancl3 Lap3 Laptm4b Large1 Large2 Larp1 Larp1b Larp4 Larp4b Larp7 Lasp1 Lats2 Layn Lbh Lbhd1 Lbr Lcmt1 Lcor Lcorl Lcp1 Lctl Ldaf1
Ldb1 Ldlrap1 Lef1 Lemd2 Lemd3 Leng8 Leprot Letm1 Letm2 Letmd1 Lfng Lgals1 Lgals2 Lgals3 Lgalsl Lgi4 Lgr6 Lhfpl2 Lhx6 Lif Lifr Lig1 Lig4 Limd1 Limk1
Limk2 Lims1 Lin52 Lin54 Lin9 Lins1 Lipt1 Lipt2 Litaf Lix1l Llgl2 Llph Lman1 Lmbr1l Lmbrd1 Lmbrd2 Lmcd1 Lmf1 Lmf2 Lmln Lmna Lmnb1 Lmo4 Lmo7 Lmtk2
Lmx1a Lnpep Lnpk Lnx2 Lonp1 Lonp2 Loxl1 Loxl4 Lpcat1 Lpgat1 Lpin1 Lpp Lratd1 Lrch4 Lrfn3 Lrfn4 Lrif1 Lrig1 Lrig2 Lrp1 Lrp10 Lrp11 Lrp12 Lrp4 Lrp5
Lrp6 Lrpap1 Lrpprc Lrrc1 Lrrc14 Lrrc15 Lrrc24 Lrrc27 Lrrc40 Lrrc42 Lrrc46 Lrrc47 Lrrc49 Lrrc56 Lrrc59 Lrrc61 Lrrc63 Lrrc75a Lrrc8a Lrrc8c Lrrc8d Lrrc8e Lrrcc1 Lrrfip1 Lrrk1
Lrrk2 Lrrn4cl Lrsam1 Lrwd1 Lsg1 Lsm1 Lsm10 Lsm12 Lsm14b Lsm3 Lsm4 Lsm5 Lsm6 Lsm7 Lsm8 Lsp1 Lsr Lss Ltbp4 Ltbr Ltn1 LTO1 Luc7l Luc7l2 Luc7l3
Lurap1 Luzp1 Lxn Ly6a Ly6g2 Lyar Lypla2 Lyrm1 Lyrm4 Lyrm7 Lyrm9 Lysmd4 Lzic Lztfl1 Lztr1 Lzts1 Lzts2 Lzts3 Macir Maco1 Mad1l1 Mad2l1bp Mad2l2 Madcam1 Maea
Mafa Mafg Mafk Mageb18 Mageb3 Maged1 Magi3 Magoh Magt1 Mak Malsu1 Maml1 Mamld1 Mamstr Man1a Man1b1 Man1c1 Man2a1 Man2c1 Manea Maoa Map1a Map1b Map1lc3a Map1lc3b
Map1s Map2k2 Map2k3 Map2k4 Map3k1 Map3k12 Map3k20 Map3k4 Map3k6 Map3k7 Map3k8 Map3k9 Map4 Map4k4 Map4k5 Map6 Map7d1 Mapk1ip1l Mapk3 Mapk8ip2 Mapk8ip3 Mapk9 Mapkapk2 Mapre1 Mapre2
Marchf3 Marchf5 Marchf6 Marchf7 Marchf8 Marchf9 Marf1 Mark1 Mark2 Mark4 Mars2 Marveld1 Maskbp3 Masp1 Mast1 Mast4 Mastl Mat2a Mat2b Matn2 Matn3 Matr3 Mbd2 Mbd3 Mbd4
Mbd5 Mbd6 Mbip Mblac2 Mbnl1 Mboat1 Mboat7 Mbtd1 Mbtps1 Mbtps2 Mcam Mccc1 Mcee Mcf2l Mcfd2 Mcl1 Mcm10 Mcm2 Mcm3ap Mcm7 Mcmbp Mcoln1 Mcph1 Mcrip2 Mctp1
Mcu Mcub Mcur1 Mdfic Mdga1 Mdh2 Mdn1 Me3 Meaf6 Meak7 Mecom Mecp2 Mecr Med12 Med14 Med16 Med18 Med19 Med22 Med24 Med26 Med29 Med31 Med4 Med6
Med9 Medag Mef2a Mef2b Mef2c Mef2d Megf9 Meig1 Meiob Meis2 Melk Memo1 Men1 Mepce Mesd Met Metap2 Methig1 Metrn Metrnl Mettl14 Mettl15 Mettl18 Mettl2 Mettl23
Mettl28 Mettl3 Mettl4 Mettl8 Mettl9 Mex3a Mex3b Mex3c Mex3d Mfap1a Mfap1b Mfap3 Mfap3l Mff Mfge8 Mfhas1 Mfn1 Mfn2 Mfsd1 Mfsd11 Mfsd12 Mfsd2b Mgat1 Mgat2 Mgat4a
Mgat4b Mgmt Mgst3 Mia2 Mia3 Mical1 Mical2 Micall1 Micall2 Micu1 Micu2 Mid1ip1 Mideas Midn Mief1 Mien1 Mier1 Mier2 Mif Miip Mims1 Mims2 Mindy1 Mindy2 Mindy4
Minpp1 Mipep Mis18a Mis18bp1 Misp3 Mitd1 Mitf Mki67 Mkln1 Mknk2 Mkrn2 Mlf1 Mlf2 Mlip Mlkl Mllt1 Mllt10 Mllt11 Mllt3 Mllt6 Mlxip Mlxipl Mmaa Mmab Mmachc
Mmadhc Mmd Mme Mmgt1 Mmgt2 Mmp11 Mmp14 Mmp17 Mmp2 Mmp24 Mmp28 Mmp9 Mms19 Mms22l Mmut Mn1 Mnat1 Mnd1 Mnt Mob1b Mob3a Mob3c Mob4 Mocos Mocs1
Mogs Mon1a Mon2 Morc3 Morc4 Morf4l1 Morf4l2 Morn1 Morn2 Mospd3 Mov10 Mpc2 Mpdu1 Mphosph10 Mphosph6 Mphosph8 Mphosph9 Mplkip Mpnd Mpp2 Mprip Mpst Mpv17 Mpv17l Mpzl1
Mr1 Mrfap1 Mrgbp Mrm1 Mrm3 Mrnip Mroh6 Mrpl1 Mrpl10 Mrpl12 Mrpl13 Mrpl14 Mrpl15 Mrpl16 Mrpl17 Mrpl18 Mrpl19 Mrpl2 Mrpl20 Mrpl21 Mrpl30 Mrpl33 Mrpl35 Mrpl42 Mrpl43

Transcription factor: Klf3 (Kruppel-like transcription factor 3 (basic))
